IGHV3-72 (Homo sapiens): relations recorded in curated interaction databases

IGHV3-72 interacts with SNRNP70 (BioGRID) [PMID 29802200].